atrioventricular septal defect
Xenopus tropicalis, Alliance of Genome Resources disease annotations

A congenital heart septal defect characterized by an abnormal or inadequate fusion of the superior and inferior endocardial cushions with the mid portion of the atrial septum and the muscular portion of the ventricular septum, thus allowing extra blood to circulate the lungs.

Identifier: DOID:0050651
Synonyms: Atrioventricular Canal Defect; AVCD; AVC defect; AVSD; ECD; endocardial cushion defect
Parent terms: is a ventricular septal defect; is a atrial heart septal defect
Evidence codes: IEA electronic annotation

Associated genes (10):
- bmp4 (bone morphogenetic protein 4): implicated via orthology, IEA based on Bmp4 (Mmu)
- ccn1 (cellular communication network factor 1): implicated via orthology, IEA based on Ccn1 (Mmu)
- creld1 (cysteine rich with EGF-like domains 1): implicated via orthology, IEA based on CRELD1 (Hsa)
- dnah11 (dynein axonemal heavy chain 11): implicated via orthology, IEA based on Dnah11 (Mmu)
- gata4 (GATA binding protein 4): implicated via orthology, IEA based on GATA4 (Hsa)
- gata6 (GATA binding protein 6): implicated via orthology, IEA based on GATA6 (Hsa)
- glyr1 (glyoxylate reductase 1 homolog): implicated via orthology, IEA based on Glyr1 (Mmu)
- ift172 (intraflagellar transport 172): implicated via orthology, IEA based on Ift172 (Mmu)
- mks1 (Meckel syndrome, type 1): implicated via orthology, IEA based on Mks1 (Mmu)
- nr1d2 (nuclear receptor subfamily 1 group D member 2): implicated via orthology, IEA based on Nr1d2 (Mmu)
